# positive regulation of circadian sleep/wake cycle, non-REM sleep

Organism: Rattus norvegicus
Source: Gene Ontology annotations
Aspect: biological process
Evidence codes: IDA direct assay; IEA electronic annotation; IMP mutant phenotype; ISO sequence orthology

Any process that activates or increases the duration or quality of non-rapid eye movement (NREM) sleep.

Genes annotated directly (12):
- Npy2r (neuropeptide Y receptor Y2): involved in, IDA PMID:16378653
- Ghrl (ghrelin and obestatin prepropeptide): involved in, IEA; ISO
- Alb (albumin): involved in, IDA PMID:9748091
- Ptger2 (prostaglandin E receptor 2): involved in, IDA PMID:10923657
- Ghrh (growth hormone releasing hormone): involved in, IMP PMID:19889861; IMP PMID:20237285
- Ptger4 (prostaglandin E receptor 4): involved in, IDA PMID:10923657
- Ghrhr (growth hormone releasing hormone receptor): involved in, IMP PMID:20237285
- Casp1 (caspase 1): involved in, IMP PMID:16455762
- Ptger3 (prostaglandin E receptor 3): involved in, IDA PMID:10923657
- Ptgdrl1 (prostaglandin D2 receptor-like 1): involved in, IMP PMID:17093043; IEA
- Mtnr1b (melatonin receptor 1B): involved in, IDA PMID:19429170; IMP PMID:22171046
- Ptgdr (prostaglandin D2 receptor): involved in, IMP PMID:17093043; IEA

Identifier: GO:0046010
Synonyms: positive regulation of non-REM sleep; up regulation of circadian sleep/wake cycle, non-REM sleep; up-regulation of circadian sleep/wake cycle, non-REM sleep; upregulation of circadian sleep/wake cycle, non-REM sleep
Parent terms: is a regulation of circadian sleep/wake cycle, non-REM sleep; is a positive regulation of circadian sleep/wake cycle, sleep
Regulates: positively regulates circadian sleep/wake cycle, non-REM sleep
